Organism: Danio rerio
Source: Alliance of Genome Resources disease annotations
Evidence codes: IEA electronic annotation

Associated genes (2):
- dspa (desmoplakin a): implicated via orthology, IEA based on DSP (Hsa)
- dspb (desmoplakin b): implicated via orthology, IEA based on DSP (Hsa)

Disease: keratosis palmoplantaris striata 2
A keratosis palmoplantaris striata that is characterized by linear hyperkeratosis of the palms, which is particularly evident in affected individuals who perform manual labor and that has material basis in heterozygous mutation in the DSP gene on chromosome 6p24.
Identifier: DOID:0081109
Synonyms: Keratoderma, Palmoplantar, Striate Form II; Keratosis Palmoplantaris Striata II; KPPS2; PPKS2; SPPK2; Striate Palmoplantar Keratoderma II
Parent terms: is a autosomal dominant disease; is a keratosis palmoplantaris striata
